Organism: Homo sapiens
Source: Enrichr library CellMarker 2024
Set type: marker genes of a cell type
Resource: http://bio-bigdata.hrbmu.edu.cn/CellMarker/

Genes (17):
- CHKB (choline kinase beta)
- FABP6 (fatty acid binding protein 6)
- APOC3 (apolipoprotein C3)
- SLC26A2 (solute carrier family 26 member 2)
- NEUROG3 (neurogenin 3)
- HMGCS2 (3-hydroxy-3-methylglutaryl-CoA synthase 2)
- AQP8 (aquaporin 8)
- BEST4 (bestrophin 4)
- OTOP2 (otopetrin 2)
- CA7 (carbonic anhydrase 7)
- IL32 (interleukin 32)
- FABP1 (fatty acid binding protein 1)
- CLPS (colipase)
- FABP2 (fatty acid binding protein 2)
- MDK (midkine)
- SLC13A2 (solute carrier family 13 member 2)
- CA12 (carbonic anhydrase 12)

Gene list: Intestinal Cell Epithelium Human
